# Fanconi anemia pathway

Organism: Rattus norvegicus
Source: NCI-Nature Pathway Interaction Database, Enrichment Map gene sets
Note: members projected from human orthologs

Genes (36):
Palb2, Hus1, Fbxw11, Rfc3, Fancb, Faap24, Fancc, Nbn, Mre11, Fancg, Rfc4, Faap100, Atrip, Rfc5, Fancd2, Ube2t, Hes1, Fan1, Usp1, Chek1, Rad17, Wdr48, Rmi1, Brca1, Brip1,
Rfc2, Btrc, Topbp1, Rad50, Fancl, Rpa2, Brca2, Rad1, Atm, Atr, H2ax
